# negative regulation of interferon-beta production (GO:0032688)

Organism: Mus musculus
Source: miEAA, GO Annotations indirect mature

microRNAs (12):
mmu-miR-139-5p, mmu-miR-146a-5p, mmu-miR-15a-5p, mmu-miR-17-5p, mmu-miR-181a-5p, mmu-miR-1912-3p, mmu-miR-1934-5p, mmu-miR-21a-5p, mmu-miR-29c-3p, mmu-miR-34a-5p, mmu-miR-34b-5p, mmu-miR-5135
